Ca2+ Flux Regulation
Homo sapiens, Enrichr library Elsevier Pathway Collection

Set type: genes taking part in a curated pathway
Resource: http://www.transgene.ru/disease-pathways/

Genes (109):
- ADORA3 (adenosine A3 receptor)
- ADRA1A (adrenoceptor alpha 1A)
- ADRA1B (adrenoceptor alpha 1B)
- ADRA1D (adrenoceptor alpha 1D)
- ADRA2A (adrenoceptor alpha 2A)
- ADRA2C (adrenoceptor alpha 2C)
- ADRB2 (adrenoceptor beta 2)
- AKAP13 (A-kinase anchoring protein 13)
- ARTN (artemin)
- BDKRB1 (bradykinin receptor B1)
- BDKRB2 (bradykinin receptor B2)
- BDNF (brain derived neurotrophic factor)
- CACNA1B (calcium voltage-gated channel subunit alpha1 B)
- CACNA1C (calcium voltage-gated channel subunit alpha1 C)
- CACNA1E (calcium voltage-gated channel subunit alpha1 E)
- CALCA (calcitonin related polypeptide alpha)
- CALCRL (calcitonin receptor like receptor)
- CAMK2A (calcium/calmodulin dependent protein kinase II alpha)
- CHRM1 (cholinergic receptor muscarinic 1)
- CHRM3 (cholinergic receptor muscarinic 3)
- CHRM5 (cholinergic receptor muscarinic 5)
- CHRNA4 (cholinergic receptor nicotinic alpha 4 subunit)
- CHRNA7 (cholinergic receptor nicotinic alpha 7 subunit)
- CHRNB2 (cholinergic receptor nicotinic beta 2 subunit)
- CNR1 (cannabinoid receptor 1)
- CRH (corticotropin releasing hormone)
- CRHR1 (corticotropin releasing hormone receptor 1)
- DRD2 (dopamine receptor D2)
- DRD4 (dopamine receptor D4)
- EDN1 (endothelin 1)
- EDN3 (endothelin 3)
- EDNRA (endothelin receptor type A)
- EDNRB (endothelin receptor type B)
- GABBR1 (gamma-aminobutyric acid type B receptor subunit 1)
- GABBR2 (gamma-aminobutyric acid type B receptor subunit 2)
- GDNF (glial cell derived neurotrophic factor)
- GFRA1 (GDNF family receptor alpha 1)
- GNA11 (G protein subunit alpha 11)
- GNA12 (G protein subunit alpha 12)
- GNA13 (G protein subunit alpha 13)
- GNA15 (G protein subunit alpha 15)
- GNAI1 (G protein subunit alpha i1)
- GNAI2 (G protein subunit alpha i2)
- GNAI3 (G protein subunit alpha i3)
- GNAO1 (G protein subunit alpha o1)
- GNAQ (G protein subunit alpha q)
- GNAS (GNAS complex locus)
- GRIA1 (glutamate ionotropic receptor AMPA type subunit 1)
- GRIA2 (glutamate ionotropic receptor AMPA type subunit 2)
- GRIA3 (glutamate ionotropic receptor AMPA type subunit 3)
- GRIA4 (glutamate ionotropic receptor AMPA type subunit 4)
- GRIN1 (glutamate ionotropic receptor NMDA type subunit 1)
- GRIN2A (glutamate ionotropic receptor NMDA type subunit 2A)
- GRIN2B (glutamate ionotropic receptor NMDA type subunit 2B)
- GRIN2C (glutamate ionotropic receptor NMDA type subunit 2C)
- GRIN3A (glutamate ionotropic receptor NMDA type subunit 3A)
- GRIN3B (glutamate ionotropic receptor NMDA type subunit 3B)
- GRM1 (glutamate metabotropic receptor 1)
- GRM5 (glutamate metabotropic receptor 5)
- HRH1 (histamine receptor H1)
- HRH2 (histamine receptor H2)
- HRH3 (histamine receptor H3)
- HRH4 (histamine receptor H4)
- HTR1A (5-hydroxytryptamine receptor 1A)
- HTR1B (5-hydroxytryptamine receptor 1B)
- HTR1D (5-hydroxytryptamine receptor 1D)
- HTR1E (5-hydroxytryptamine receptor 1E)
- HTR1F (5-hydroxytryptamine receptor 1F)
- HTR2A (5-hydroxytryptamine receptor 2A)
- HTR2B (5-hydroxytryptamine receptor 2B)
- HTR2C (5-hydroxytryptamine receptor 2C)
- HTR3A (5-hydroxytryptamine receptor 3A)
- IRS1 (insulin receptor substrate 1)
- ITPR1 (inositol 1,4,5-trisphosphate receptor type 1)
- NGF (nerve growth factor)
- NTRK1 (neurotrophic receptor tyrosine kinase 1)
- NTRK2 (neurotrophic receptor tyrosine kinase 2)
- OPRK1 (opioid receptor kappa 1)
- OPRL1 (opioid related nociceptin receptor 1)
- P2RX1 (purinergic receptor P2X 1)
- P2RX2 (purinergic receptor P2X 2)
- P2RX3 (purinergic receptor P2X 3)
- P2RX4 (purinergic receptor P2X 4)
- P2RX5 (purinergic receptor P2X 5)
- P2RX7 (purinergic receptor P2X 7)
- P2RY1 (purinergic receptor P2Y1)
- P2RY11 (purinergic receptor P2Y11)
- P2RY12 (purinergic receptor P2Y12)
- P2RY13 (purinergic receptor P2Y13)
- P2RY14 (purinergic receptor P2Y14)
- P2RY2 (purinergic receptor P2Y2)
- P2RY4 (pyrimidinergic receptor P2Y4)
- P2RY6 (pyrimidinergic receptor P2Y6)
- PDPK1 (3-phosphoinositide dependent protein kinase 1)
- PLCB1 (phospholipase C beta 1)
- PLCG1 (phospholipase C gamma 1)
- PRKD1 (protein kinase D1)
- PTGER1 (prostaglandin E receptor 1)
- PTGER2 (prostaglandin E receptor 2)
- PTGER3 (prostaglandin E receptor 3)
- PTGFR (prostaglandin F receptor)
- PTGIR (prostaglandin I2 receptor)
- PTK2B (protein tyrosine kinase 2 beta)
- RAMP1 (receptor activity modifying protein 1)
- RET (ret proto-oncogene)
- SHC1 (SHC adaptor protein 1)
- SRC (SRC proto-oncogene, non-receptor tyrosine kinase)
- TACR1 (tachykinin receptor 1)
- TRPV1 (transient receptor potential cation channel subfamily V member 1)
